Organism: Homo sapiens
Source: Enrichr library Rummagene signatures
Set type: gene sets mined from supplementary tables of open-access papers
Resource: https://rummagene.com/

Labelled down (420):
CAMKK1, MAN1A1, MAT2A, DLC1, ADGRF4, METRNL, LFNG, SIX4, SYBU, OVOL1, FHL2, PEX11A, ZNRF3, STON1, SLC7A5, RNF223, NTN1, SLC6A6, THBS1, PLEKHA6, SDC1, GLUL, SPDEF, AHNAK, SMAD3,
RET, TEX14, PKP1, CITED2, DUSP5, SERTAD4, STARD13, DCAF4, PMP22, TPBG, ADAMTS9, SLC6A14, CECR2, SP6, LRFN4, TBL1X, LPCAT4, FOXO6, ADCY5, SLC16A3, INPP5J, PRR15L, GPRC5B, MIDEAS, EFNA5,
RAI14, TMEM64, STON2, GAB2, PRR5, CAMK2N1, ARRB1, KIF12, PALM3, PCDH19, HSH2D, EPS15L1, AOPEP, DEPTOR, GSE1, KLF3, DOK7, PLEC, IKZF2, ITGA2, NIBAN2, FRMD4A, USP35, NFKBIZ, FRMD3,
TSPAN5, ZNF703, PPARGC1B, CAP2, GHR, CDR2L, SLC19A2, ERRFI1, INSYN1, SEMA3B, PCDH1, TMEM51, TGIF2, CGN, EFR3B, RASEF, SOX4, TNFRSF12A, CEBPA, LRRC75B, SMTNL2, ACACB, MEGF9, ADRA2C, FZD5,
RHPN2P1, ESRP2, ELOVL2, TBL1Y, PIEZO1, FOSL2, HHEX, FOXC1, C8orf44-SGK3, B4GALNT3, ST6GALNAC2, SH3BP5, GADD45B, NOS1AP, RHOBTB1, KLF5, BEND3, PPM1K, PLPP3, FGD3, FOXI1, TSPAN14, BCL6, PKD1L2, SCNN1A,
PITPNM2, TNS1, PHLDA1, KLF11, PER2, PLCXD3, TMPRSS2, SHISA9, SLC29A2, CXXC5, CCND1, KCNK5, RARG, TFAP4, BCL3, NECTIN4, SLC6A9, TUFT1, MCF2L, SEMA3F, CEBPB, ZBTB2, VEGFA, SIAH2, GRAMD1A,
FAM43A, GAB4, NCOR2, BASP1, RHPN2, RPRM, SLC16A1, DHRS3, BCL9L, AMOTL1, SPOCD1, ATP8B1, CITED4, TGFBR3, TRERF1, TSC22D3, S1PR3, AHR, CBFA2T3, IER3, CDK18, MAFB, ELF3, IGSF3, SLC11A2,
DLX1, PLCH1, LRIG1, RHOBTB3, PSCA, SCARA3, ENC1, NAT2, LTBR, MYORG, NOTCH3, MID2, B4GALT1, SLC35D4, RHOB, CNNM1, PRICKLE2, PGM2L1, TMEM184A, NPY1R, PRR15, KCNF1, CLMN, CELSR2, CHST15,
DLG5, ADAMTS1, HES1, HOXC13, ACSS1, PPP1R3B, GRHL1, GRB7, FSTL4, NEDD9, BATF, SYTL2, FAM241A, IGFBP5, PRSS8, RASSF3, NRIP1, PLEKHH2, MIDN, TLE3, GPAT3, POLR1G, DCAF4L1, CERK, SREBF1,
ICOSLG, RBM24, ZNF516, PKDCC, PLEKHH1, SLC45A3, UGCG, SHB, RBBP8NL, CA12, VASN, NBEAL2, KCNK6, SDC4, PLEKHN1, MID1IP1, ELL3, HPDL, PHLDA2, IGSF9, CXCL12, P2RY2, RARA, CNKSR3, CDC42EP1,
ARHGEF10L, GPRC5A, SOX9, TBX3, LMX1B, TNFRSF1A, MBOAT1, MLPH, AR, LAMA5, AMZ1, LRATD2, ASCL2, HK2, ZNRF1, C1QTNF6, NAT1, FSTL3, WNT7B, PDE4A, CACNA1H, CISH, IER2, FGFR3, DCAF4L2,
CA2, INHBB, ADGRL2, DNMBP, ADORA2A, CALHM2, FJX1, RHBDF1, SLCO4C1, TOB1, RAB15, CXCR4, SVIL, TMC6, CAMK1G, A4GALT, TENT5C, NR2F2, SLC5A6, MYBBP1A, MREG, ARHGAP29, ITPK1, MACIR, TRIP10,
HR, PRSS23, TMEM229B, GPRC5C, KCNN4, ARHGEF19, CSRNP1, ZMIZ1, KRT80, NXPH3, GREB1, ATP1B1, SMIM5, MYADM, PRAG1, CASZ1, DOP1B, SMAD6, IFFO2, PRLR, GPD1L, MED13L, SYTL5, SLC12A2, FAM110A,
RRS1, PDGFB, ST3GAL1, CLEC3A, SLCO4A1, SOCS3, FREM2, RAB37, ATP6V1C2, ENTPD8, ADCY9, KLF10, VDR, STC2, NHERF1, DUSP2, TRIB1, XKRX, PPP1R3C, KLF4, PRSS22, CACNG4, BAG3, RHOU, GPR68,
ABCA2, ZNF750, RGS16, SLC22A5, UGDH, TP53I11, PRKCD, AGRN, RAB26, TSKU, BCOR, GAS2L1, STRA6, TJP3, RHBG, ABCG1, XBP1, C5AR2, PISD, RTN4RL1, SACK1A, CNOT12, SGK3, GPER1, BRINP2,
ADGRB2, FGFRL1, AKAP1, GLIS2, FAM234B, SOX2, MNT, ABTB2, EEIG1, EPHA2, ARTN, PIK3R1, ABCB9, EPN3, DLX3, IGDCC3, TMEM164, OTULINL, SLC25A29, IGFBP4, SLC1A5, EFNA3, STON1-GTF2A1L, KIAA1217, MYB,
SYT12, BHLHE40, TNFRSF21, LYPD3, ENTREP1, SLC38A2, SPATA13, KALRN, SLC9A1, PODXL, TBX2, KIF13B, RESF1, LMCD1, WNT9A, BCL2, B3GNT5, NET1, SOX13, TRAF5

Gene set: PMC8967035-pone.0262378.s009.xlsx-5nM Ful down-MCF7
Study: PMC8967035
